Periodontal stem cell, Periodontal ligament
Homo sapiens, CellMarker 2.0

Cell Ontology: CL:0000034
Papers: Porphyromonas gingivalis LPS inhibits osteoblastic differentiation and promotes pro-inflammatory cytokine production in human periodontal ligament stem cells. Archives of oral biology 2013 (PMID 24370188)
Tissue: Periodontal ligament
Condition: normal

Marker genes (2):
- SSEA-4: experiment (PMID 24370188)
- STRO-1: experiment (PMID 24370188)
